Gene list: psma7
Species: Homo sapiens
Database: Harmonizome dataset GeneRIF Biological Term Annotations
Description: proteasome (prosome, macropain) subunit, alpha type, 7. The 26S proteasome is a multicatalytic proteinase complex with a highly ordered structure composed of 2 complexes, a 20S core and a 19S regulator. The 20S core is composed of 4 rings of 28 non-identical subunits; 2 rings are composed of 7 alpha subunits and 2 rings are composed of 7 beta subunits. Proteasomes are distributed throughout eukaryotic cells at a high concentration and cleave peptides in an ATP/ubiquitin-dependent process in a non-lysosomal pathway. This gene encodes a member of the peptidase T1A family that functions as a 20S core alpha subunit. The encoded protein interacts with the hepatitis B virus X protein and plays a role in regulating hepatitis C virus internal ribosome entry site (IRES) activity, an activity essential for viral replication. The encoded protein also plays a role in the cellular stress response by regulating hypoxia-inducible factor-1alpha. A pseudogene of this gene is located on the long arm of chromosome 9. [provided by RefSeq, Jul 2012] (NCBI Entrez Gene Database, 5688)
Set type: biological term
Association: gene-biological term associations from literature-supported statements describing functions of genes
Measurement: association by literature curation

Genes (6):
- ABL1 (ABL proto-oncogene 1, non-receptor tyrosine kinase)
- ABL2 (ABL proto-oncogene 2, non-receptor tyrosine kinase)
- PPP3R1 (protein phosphatase 3 regulatory subunit B, alpha)
- PSMA7 (proteasome 20S subunit alpha 7)
- HIF1A (hypoxia inducible factor 1 subunit alpha)
- NOD1 (nucleotide binding oligomerization domain containing 1)
